breast cell line
Homo sapiens, Harmonizome dataset TISSUES Text-mining Tissue Protein Expression Evidence Scores

Set type: tissue
Association: protein-tissue associations from automated text-mining of biomedical literature
Measurement: association by text-mining

Genes (1643):
ESR1 ERBB2 TP53 EGFR AKT1 PGR CCND1 BAX CASP3 CDH1 ERBB3 CDKN1A ESR2 ABCB1 BRCA1 MMP9 IGF1 CDK2 ANXA5 IGF1R SRC BIRC5 CD44 AHR PARP1
CYP1A1 ABCG2 MTOR MUC1 CASP9 MMP2 CTSD CASP8 CD24 AKR1B1 CYP1B1 CASP7 JUN CDK4 BCL2L1 HDAC9 PLAU HRAS TGFB1 PTEN ERBB4 CCNB1 STAT3 TOP1 BCL2
TNFSF10 HSP90AA1 MDM2 TFF1 FN1 GPER1 H2AX TYMS AR VEGFA CSN2 ZHX2 GREB1 CDK1 EIF3A HIF1A PTGS2 NME1-NME2 IGFBP3 NME2 PHB2 CDKN2A AREG CDKN1B HEATR6
FOS RB1 ZEB1 INS IGHV3-30 BRMS1 BRMS1L MMP14 RAC1 ATM RAC3 HDAC1 RPS6KB1 GRB7 TNF BECN1 XIAP FASN EIF2AK3 TERT GSTA1 CXCL12 FOXA1 IRS1 GSTA4
CAV1 GSTA2 H3-7 DNMT1 GSTA3 PCNA H3-3B H3-3A ARSH ABCC1 CCN5 VDR BCL2L11 GSTP1 YBX1 CDK6 MIR21 CDC25C CDH2 PLEKHB1 BCAR3 DIABLO PIK3CA CDC25A MAPK3
GRB2 PTHLH MMP1 CDC42 BRCA2 MAPK8 CA9 SMAD3 PRKDC EPCAM HSD17B1P1 MCRIP2 MYC PDZD4 DNMT3B PLG STS PRLR FGF2 KRT8 PXN CSK IGFBP5 EIF4EBP1 SMAD2
NFKBIA CXCR4 CHEK1 TIMP1 GADD45A SMAD4 ABCC3 AIFM1 PPARG PPIG HDAC6 ZNF217 JAK2 SACK1B SEBOX ETV4 CHKA HSD17B1 STAT5B SP1 MIR10B INSR SKP2 CASP6 ETS1
PTK6 RALA NR3C1 HSPA4 TIMP2 PAK1 BIRC2 ZEB2 TNS1 TSPO PRL LOX NCOR1 PELP1 KRT19 KLK10 RARS1 CSN1S1 PTPA TWIST1 BUB1B TXN RAD51 PLK1 PTPN11
CCNE1 BIRC3 WWP1 FGFR2 IGF2 FGF1 FASLG MET ESRRA ALB BCAR1 MIR221 ODC1 TGFB2 LGALS4 FADD FOSL1 SDC1 CAT FLT1 SPHK1 SOD2 TMX2 NOTCH1 CTTN
SFN SULT1E1 PRDX5 TF IGFBP2 KRT18 STAT1 DHFR NUCLEOLIN CRYZ F2 LGALS3 SNAI1 HBEGF ING1 VEGFC UGCG RARB TGFBR1 IL6 EPHA2 CCN1 AKT2 CALM3 CALM2
TMEM134 CALM1 BARD1 ID1 CARM1 GPX1 HNF4A BCAS1 RARA MMP7 GLB1 S100A4 THBS1 SCGB2A2 ITGA2 NOTCH4 ELAVL1 PRKN NQO1 MMP11 DNTT CASP2 EIF4E PTPN12 TGFBR2
SPP1 SMPD3 FOXM1 TFRC RNASEH2A HDAC3 FGFR1 PDCD4 HGF TBX1 RASSF1 S100A7 RELA SLC2A1 SERPINE1 GAPDH EZH2 MTDH MMP13 HMGA1 LEP NEK2 CTSB TUBA1A PKN1
TOP2A RET ZC3HAV1L PHB1 NDRG1 PIP EGR1 CCN6 KLK5 MAP1LC3B IQGAP1 MX1 BSG PTPRD CREBBP KDR CDH11 SIRT1 TYRO3 GDF15 CTCF NRG1 CCNE2 DNAH8 ELF3
ILK CXCL8 MBTPS1 H4C3 H4C2 H4C1 H4C6 H4C5 H4C4 H4C12 H4C11 H4C9 H4C8 H4C15 H4C14 H4C13 H4C16 MIR222 KRAS MAPK14 PPM1D F3 BIK DECR1 PEPD
HSD17B2 TFAP2A MTA1 WNT1 BNIP3 SHBG RNF115 SLC5A5 MRPL32 BAG1 SULT1A1 GPX4 SPHK2 STAT5A CCN2 CCND3 SNCG NRIP1 GPX5 SIPA1L1 CREB1 GSN MAPK1 DIRAS3 PFN1
DDIT3 ZNF703 SMARCE1 PRMT2 BMI1 CCNA2 EBAG9 FGFR4 AK6 MIER1 CYP1A2 SNAI2 CLDN6 MFGE8 NCOA2 ALDH3A1 NCOA1 SFRP1 BTC ACTG1 WNT5A NMU TFAP2C ACTB IRS2
XRCC6 CDKN1C SPDEF MMP3 HSD17B6 PDCL2 EZR FBXO17 HLA-A TOP3A ERP29 XBP1 PIN1 HIC1 MSN HPGDS NRAS ATG7 GSTM2 WWOX PLD2 SRSF1 SARS1 ARNT CDK7
EFNA1 GJA1 THEMIS2 PTPN3 MAP4 MKI67 SGK1 MIR203A PCGF2 CUL1 MMP12 HSPB1 SRPRB ZBTB10 ATG5 OSM IGFBP1 ENDOG CTNNB1 JAG1 AKR1C2 JAK1 ST14 PGRMC1 CCNA1
AURKB HDAC2 KLK6 DCTPP1 ANXA2 MACROD1 TNFRSF11B SMUG1 KIF14 TNC ATF3 ATR BUB1 FBLN1 COMT CEBPD MAP3K20 TRERF1 SAFB HK2 RPS6 WNT3A PSMD11 CRABP2 SERPINB1
LGALS3BP MVP HPSE NCOR2 CEACAM1 GRP LOXL2 TRIM25 RHOB MAP2K1 HSP90B1 FANCF SPRING1 FGF4 SEPTIN9 E2F4 CD82 APAF1 PLAT HSF1 NEDD9 CCAR2 TJP1 CASP4 CTSS
SERPINB5 STK11 EPHB6 PCCA STMN1 TYMP BNIP3L ALPL KAT2B HNMT HMOX1 ENO1 PI3 TNFRSF10B ARID4A CASP10 NR1I2 AGR2 CTNND1 TGM2 PML CCNG2 AKT3 IRF1 LAMTOR5
ETS2 RRAS CFLAR ST8SIA1 LTF IL1B PPP2CA NRG2 TSG101 ALPG CARD17P ALPP ERN1 DUSP3 AKR1C1 SHMT1 PEBP4 TPD52 HAS2 HID1 RBBP8 CDC20 KISS1 BBC3 DICER1
TNFRSF1A BMP6 CCND2 PPID MCM7 NFE2L2 MMP17 KLF5 NCOA3 TGFB3 CDC25B CDC37 PKM MIR17 DLX4 MYL9 RTN4R HOXA1 UBE3A IL2 BTG2 VCL ATF4 COPS5 ADAM17
BCAS4 MMP10 KRT5 MGST1 RRP1B IBSP MIR26B NANOG CTBP1 MAPK9 ST13 NHERF1 CCNC SLC39A6 GSK3B ICAM1 RAC2 DACH1 DKK1 SMPD2 SENP5 FBXW7 NDRG2 TRIM16 FSCN1
GNRH1 PTPN1 LDHA E2F1 FGFBP1 ABCF2 ITGB1 CALCR RCC1 DAB2 LIMK1 KMT5C TXNIP POR ITGB3BP SOX2 RELB CILK1 CALR SST RERG LEPR HNRNPL PCYT2 IKBKB
EIF2S1 XPO1 USF1 SCX SLC49A4 ADAM10 MIR183 ACD AXIN1 LMTK3 ENPP2 JUP CSE1L KLK3 BCAS3 YY1 F8A1 F8A2 WNT7B MTA3 KLF4 MAP3K5 DNMT3A PSPC1 HELB
AXL HBA1 RDX POU4F2 CTCFL PRIMA1 UBE2B S100A14 BCL2L12 DES TAF2 AKR1C3 IFNA1 CIP2A COL18A1 SMARCA4 YES1 WEE1 MT1E FGF7 RUNX2 CTRL HOXA5 CDCP1 SLC2A12
SET SQSTM1 NPM1 PPARA MAPT FHL2 SACK1A HBA2 ANXA1 PLEK P4HB FOXP2 FKBPL UQCRH TIAM1 WASF3 DDX5 SDC2 CHFR MT1G CSF1R FOXO1 RAB25 GRN SULF2
CUL4A IL11 RAD21 PTN RAP1A SREBF1 GART LRP6 CYP26A1 PEBP1 SACK1C SACK1E HOXB7 GLI1 ARIH1 PLCG1 TBX3 KAT7 G3BP1 TAP1 ARHGAP1 CYP4Z1 MAP2 IGFBP6 ZNF224
WT1 DLC1 GATA3 GABARAP PSMC6 SLC35A2 CLU NME3 BHLHE41 SLC44A1 ARF6 DROSHA SYK CNTN5 LIG1 LYVE1 EIF3H MIR146A LALBA CBR1 RRM2B CEBPB SULT2A1 SACK1D PGK1
TOB1 IL1A KPNA2 DNASE1 UBR5 YPEL3 KDM1A YBX3 PSG5 RHAG ADAM12 EPOR PRDX1 UBE2H POLD3 NOTCH3 NELFB CA12 CTSL EPHB4 WNT10B CITED2 NUMA1 S100P ATF6
ATF2 CIB1 CBL SELE SIAH1 NME1 SKP1 MRE11 NMI TBX2 MYOF PDPK1 PLP2 GABARAPL1 RACK1 OSGIN1 CSF2 SMARCC1 SLC25A26 CA4 PTMS SETD6 PRMT1 ALOX5 TRAF3
CCR4 NR2F2 RNF31 TP53AIP1 CLDN1 ZNF451 BRF1 BCAS2 TXNL1 HMGA2 MTHFD2 RAD51D FKBP4 AKIP1 GRHL2 TK1 NRP1 SPINT1 KLK14 RECK IFNB1 MUC4 KMT2B AURKA AHRR
PLD1 TENM4 ITIH5 TRPS1 PTTG1 CYP27B1 IGFBP7 MTHFS BTG3 NR0B2 PROM1 MIR31 FURIN JAK3 RBP1 PIK3CB CENPF HNRNPC AFP IARS1 RPS6KA2 GAB2 CHMP2A USF2 JUND
PRIM1 LYN MST1 BHLHE40 PRKD1 CSNK1E ALCAM TTK CCN4 PRSS23 ST6GALNAC1 CDK9 RHBDD2 SIAH2 RAD51C SRA1 SIX1 CXCL1 WNT6 BAK1 CDC7 EP300 SLC16A3 SLC25A16 VIM
SYNE1 MTAP EEF2 GSDMB CBX5 CLDN7 TIGAR TGM1 ST3GAL1 UGT1A1 APPBP2 CCL2 QSOX1 MCM3 HSPA8 KLF8 SMAD7 WNT2 REL TOP2B RHNO1 HNRNPDL KEAP1 RAB6C ITGB4
SUZ12 MACROH2A1 ZNF146 NDUFAF4 KIF11 PRDX6 CAMK2B GLO1 KLHL27 FABP3 SULF1 BMP2 OLA1 SCUBE2 LDHB SOCS2 TRADD SDC4 CSPG4 CAPRIN1 PAWR RAB27B AGO2 DDX19B DDX17
CLCA2 TAFA1 FLOT2 C19orf48P PHGDH WNT2B ADAM9 CD34 ARHGAP35 FOXC1 NFYA PYHIN1 CASR ADAM15 ATP2C1 ANTXR1 MROH8 CPD ECM1 CFTR MYBL2 SLC16A4 CDC6 MIR27B CUL3
OXTR RAPH1 TFF3 TIMP3 APOD FOLH1 FZD10 GIPC1 DNAPTP3 ICMT MMP25 HLA-B FRAT2 EPB41 MGAT5 SATB1 KLK13 CNOT7 TPD52L1 MIR19A UGT1A4 FYN ITGA6 FTH1 LRRC59
MAF PPP1R18 PRMT6 H2AC17 EEF1A1 NR5A2 ARRB1 CBR3 MIR210 YWHAZ H2AC11 GZMB RRM1 CAPNS1 PABPC1 EIF4B RABL3 PIP4K2B RPS6KA5 GDF3 CEMIP PTS ARID1A F11R NME4
RPTOR MMP19 PTK2 LIG4 FARP1 ZYX ADIPOR1 IGF2R MMP16 PAEP SMARCA2 ACSL4 SEL1L CRK MTA2 SOX4 F10 NPEPL1 LONP1 GINS2 CD55 LRRC49 THAP10 MIR148B TRPM7
LIMA1 ING4 GIGYF1 BCL2L2 CCNG1 SFRP2 USP32 MIR100 MTO1 PDZK1 HOXD10 SUMO3 KLF10 HPRT1 BCKDHB SLC39A9 ORAI3 RHOXF1 IL4 GPN3 RASD1 NBN RARRES1 ATG12 GNAS
LGALS1 MMP27 EEF1A2 EEF2K TUG1 ABHD17A ABHD17AP1 TXNRD1 PLEKHA8 PFKFB4 HSD3B1 CCL5 PDCL HYAL2 VASP MN1 BANP CISH PKD1P6 LCOR TFPI MAGED4B MAGED4 SIPA1 TMCO4
CD4 PLEKHG6 PPARD ADCY2 AIRIM CAAP1 WNT8A PRDX3 ID4 SERPINB9 CTSC HK1 UGT2B15 CA2 CYP19A1 FLOT1 GLCE ABCC5 CALCA WNT3 MIR145 ANGPT2 AMMECR1 TMEM65 KRT14
VEGFD ELOB RICTOR LCN2 SPARC VAV2 SOCS4 MRPS7 PIK3R1 TSC2 L3MBTL4 SRF CDKN3 SCYL3 HMGB1 TRIB3 PTGER4 TFF2 NR1H4 NFIB ARHGDIB BUB3 SMPD1 PPIB FTSJ1
NUS1 POLDIP3 POT1 COL12A1 GRB14 TRIM24 RXRA GJB2 SOCS7 KLK11 RFC3 CAPG GLS MAPK6 MECP2 SUMO2 ZBTB7A MIR107 LEF1 DDIT4 AHCY PYGO2 REST RBPJ CEACAM6
RAD9A HNRNPK MX2 ANK1 INPP4B PDGFRB CASP14 IFNA2 RAB31 RPL29 RARG EGR3 TYR MAD2L1P1 RBBP4 MAP2K4 ARSB CD9 PRKD3 FOXO3 GPS2 RASL10B MYB FAIM2 ADAM28
IGFBP4 HGFAC LAMTOR3 RPSA PTPN13 BEX3 CST6 UIMC1 MIR25 SOWAHC RRAS2 H2BC17 SIRT2 CWC25 BMP7 CSNK1A1 SULT2B1 UGT1A8 EIF3E RAD50 DDR1 HDAC8 CYP24A1 PRSS50 PTPN6
GLS2 KHDRBS1 LZTS1 PDGFD CALML5 UBE2C TAS2R20 ENG TP53INP1 THRA MT2A EXOSC6 CPSF7 IKBKE PTPRG S100A8 STC2 KBTBD7 DAPK2 ZNF350 FGF3 TPM1 FCGR1A GHRH H2AC14
H2AC7 NAT1 H2AC12 CAST H2AJ ARL2 HNRNPD DBF4 UGT1A10 MACROH2A2 SAFB2 TMX1 ZNF347 H2AB1 FTL H2AZ2 STK3 H2AB2 MGAM ZBTB14 HSPH1 TAFA4 GSR ITGA5 PPP1R12A
EGLN2 PBK RXRB TNFRSF10D UTP20 STARD10 GTF2F2 TACC1 H2AC8 H2AC4 MCM5 CBX7 GGPS1 NGDN PPP1CA XRCC3 PLAAT4 DNAJA1 HPX HECW1 PIK3C3 SMPD4 TMEM45A GABRE STX8
SRARP L1CAM EREG HEPACAM TBP LRPAP1 FGFR3 PIBF1 NRF1 PFN2 MED1 UBE2S SIRT3 UGT1A9 PDGFB SEPTIN5 LATS1 SLC6A14 DAXX CD40 CDK8 ASAH1 EVL TRIP10 DCPH1
RUNX3 OSMR TMEM11 CYP4X1 SAMTOR C15orf32 MAGEA12 ANGPTL4 ANXA4 LOXL4 GRPR SOCS3 CAMKK2 BNIPL H2AC20 H2AC18 H2AC19 FBXL14 MPC1 IPO7 RGS16 PRG1 CNOT9 IER3 NFIC
HAS3 PSMB7 CAMK2G PLA2G1B NSD3 NFIX MAD2L1 RPL19 BST2 STAT6 GMNN ASH2L SMYD4 MT1H FBXO22 IL24 DVL2 E2F3 H1-6 PNCK UGT2B17 GPI ANKRD12 ARHGAP5 PTPRJ
CCNB2 CD59 SAT1 PADI4 PRC1 ANKRD46 UGT1A5 HSD11B2 GSTM1 BMPR1B RNASEL EDNRB FBXL17 UGT1A3 CLDN4 PSME3 TNFRSF10A NOA1 IGFBPL1 ABCC11 ABCB6 ZC3HC1 SLC28A1 PKD1 SLC29A1
DKK3 ARRB2 HPGD RIPK1 WNT8B UBA1 TFG KRT17 NKD1 MAGED1 NDUFA1 ATP6V1C1 FUT4 GDPD5 GPRC5A KIF2C RPS6KA1 SERTAD1 ESRP1 CD46 MAGEA3 ANAPC4 HS3ST2 SYAP1 ERCC1
FZD1 XRCC1 SLTM HUNK COL4A2 TKTL1 ARF3 PLEKHF2 CDK15 NOTCH2 B4GALT1 UGT1A6 OCLN MYLK RGL4 MED14 KLHDC7B THRSP ARHGDIA PA2G4 STK26 MECOM SRPK1 FRAT1 EGLN3
NECAP2 STK4 HDAC4 BEX2 CDH5 PPP1R15A KIFC3 ALDH1A3 ASPN ELOC BTG1 SMYD3 PPP5C RPLP0 KLK2 MMP28 ATP5PF SSTR2 GABRP SH2D3C BAIAP2 STARD13 GPAT2 PCNT CLDN20
KCNJ3 CPA2 PARP2 CFAP53 MAZ ZC3H10 MED4 VHL STC1 TRPC6 MCF2 NNMT BEX1 DDB2 C6orf62 ARID3B SLC9A7 SLC16A1 TNFSF11 MIR22 SLC7A11 SNX33 KAT5 TYW2 CXCL10
RRM2 CYP2D7 GSTM3 TUBB2A PARG OGDHL LDB3 TYK2 MMP26 PLK4 HSPD1 PMAIP1 UGT1A7 SETD7 SLC5A8 CAVIN1 PRDX2 ELANE BCCIP PFN4 NOP53 UPRT TSPAN12 WNT5B LAMB3
WASH6P FOSB BMPR1A PKLR ACACA BAP1 LRRC26 CRKL TRAPPC2L MYBL1 CCNH UBE2K FHIT P4HA2 FEN1 IFI16 EPO AZU1 CYP2D6 ATAD3B NR4A1 CXCR3 SLC2A13 SLC25A6 SIDT1
TNFRSF12A CPEB4 GDF2 ZNFX1 ABCB4 CAV2 FGF8 ATP6V0E1 ACP3 HOXA10 PFKFB3 CD74 VRK1 PPP1CB HSPA5 MAP1LC3B2 TAGLN2 CDT1 ELK1 SLC30A9 CLIC1 EEF1A1P6 EN2 MT3 CD151
NR2F1 NBPF10 SOS1 PLK2 MIRLET7B SNX24 RAD17 TNFRSF21 HYAL1 SCD PRF1 LCK NGF PLAUR OGT WAS DVL1 FASTKD2 DPYD PSEN2 PPFIA1 MRTFA PSMD10 ANGPT1 RB1CC1
F2RL1 EPSTI1 TTC4 PTH SLC25A33 TASP1 MT1X TTC9 PDIA6 TINF2 DCN SRP72 ERLIN2 SMURF1 RNASE1 S100A2 MAP2K3 CANX AASDHPPT ZNF14 MS4A1 TCF7 FNBP1 MCL1 CD80
HMGCR CSF1 UQCRC2 PSMB6 MTUS2 NDUFB10 TM9SF3 DNM2 THRB G6PD SASH1 TRIM27 NOTCH2NLA EMILIN2 DEK RNF123 FOLR2 MSH2 CDKN2AIP PLAC1 RUNDC3B H2AC13 H2AC15 ARHGEF1 CYP3A4
CTBP2 WNT11 FBXO39 HECTD3 FLNA CSF2RB SLC39A10 SKOR2 PPP1R13B H2AC6 KCNJ5 CAPN11 LPAR2 ADAM23 FGD6 LTBP4 GFPT2 ARV1
